X-linked sideroblastic anemia with ataxia
Mus musculus, Alliance of Genome Resources disease annotations

A sideroblastic anemia that is characterized by decreased production of hemoglobin and ataxia and has material basis in the mutation in the ABCB7 gene.

Identifier: DOID:0050554
Synonyms: ABCB7-RELATED CONDITION; Anemia, sideroblastic, spinocerebellar ataxia; ASAT; Pagon Bird Detter syndrome; SCAX6; sex-linked hypochromic sideroblastic anemia
Parent terms: is a X-linked recessive disease; is a sideroblastic anemia; is a Spinocerebellar Ataxias
Evidence codes: IEA electronic annotation

Associated genes (1):
- Abcb7 (ATP-binding cassette, sub-family B member 7): implicated via orthology, IEA based on ABCB7 (Hsa), ATM1 (Sce), abtm-1 (Cel); IEA based on ABCB7 (Hsa)
